Halothiobacillus neapolitanus c2: curated Gene Ontology annotations
Source: UniProt-GOA
Evidence codes: EXP inferred from experiment; IDA direct assay; ISS sequence or structural similarity

carboxysome (cellular component, GO:0031470)
- csoS4B (Carboxysome shell vertex protein CsoS4B): located in, EXP PMID:18292340
- cbbL (Ribulose bisphosphate carboxylase large chain): located in, EXP PMID:14729686; located in, EXP PMID:18974784
- csoS1B (Carboxysome shell protein CsoS1B): located in, EXP PMID:18258595
- csoS4A (Carboxysome shell vertex protein CsoS4A): located in, EXP PMID:19844578
- csoS3 (Carboxysome shell carbonic anhydrase): located in, EXP PMID:17012396; located in, EXP PMID:18258595; located in, EXP PMID:10816046
- csoS1A (Major carboxysome shell protein CsoS1A): located in, IDA PMID:7934888; located in, EXP PMID:18258595
- csoS1C (Carboxysome shell protein CsoS1C): located in, EXP PMID:18258595
- csoS2 (Carboxysome assembly protein CsoS2B): located in, EXP PMID:10525740; located in, EXP PMID:25826651; located in, EXP PMID:26608811
- cbbS (Ribulose bisphosphate carboxylase small subunit): located in, EXP PMID:14729686; located in, EXP PMID:18258595; located in, EXP PMID:18974784
- mcdB (Maintenance of carboxysome distribution protein B): located in, EXP PMID:33638215

ATP hydrolysis activity (molecular function, GO:0016887)
- mcdA (Maintenance of carboxysome distribution protein A): enables, ISS

carbonate dehydratase activity (molecular function, GO:0004089)
- csoS3: enables, EXP PMID:17012396; enables, EXP PMID:14729686

homoserine O-succinyltransferase activity (molecular function, GO:0008899)
- metXS (Homoserine O-succinyltransferase): enables, EXP PMID:28581482

ribulose-bisphosphate carboxylase activity (molecular function, GO:0016984)
- cbbL: enables, EXP PMID:18258595; enables, EXP PMID:18974784

structural constituent of carboxysome shell (molecular function, GO:0043886)
- csoS1A: enables, IDA PMID:7934888
